Organism: Macaca mulatta
Source: Gene Ontology annotations
Aspect: biological process
Evidence codes: IBA biological aspect of ancestor; IEA electronic annotation

Genes annotated directly: involved in, IEA (4):
- DSCAML1 (DS cell adhesion molecule like 1)
- DYNC2I1 (dynein 2 intermediate chain 1)
- MEGF8 (multiple EGF like domains 8)
- SOX11 (SRY-box transcription factor 11)

Genes annotated directly: involved in, IBA (10):
A0A1D5QN46, A0A5F8A5A0, HOXA3, HOXA4, HOXB4, HOXB9, HOXC4, HOXC9, HOXD3, HOXD9

Further genes annotated to more specific terms (16):
- COL2A1 (collagen type II alpha 1 chain)
- CTNNB1 (catenin beta 1)
- EIF4A3 (eukaryotic translation initiation factor 4A3)
- FGFR2 (fibroblast growth factor receptor 2)
- HOXA1 (homeobox A1)
- HOXA11 (homeobox A11)
- HOXC11 (homeobox C11)
- HOXD11 (homeobox D11)
- IRX5 (iroquois homeobox 5)
- LHX1 (LIM homeobox 1)
- MTHFD1L (methylenetetrahydrofolate dehydrogenase (NADP+ dependent) 1 like)
- NIPBL (NIPBL cohesin loading factor)
- NOG (noggin)
- OSR1 (odd-skipped related transcription factor 1)
- PDGFRA (platelet derived growth factor receptor alpha)
- TGFBR2 (transforming growth factor beta receptor 2)

GO term: embryonic skeletal system morphogenesis
The process in which the anatomical structures of the skeleton are generated and organized during the embryonic phase.
Identifier: GO:0048704
Synonyms: embryonic skeletal morphogenesis
Parent terms: is a embryonic organ morphogenesis; is a skeletal system morphogenesis; part of embryonic skeletal system development
Child terms with annotated genes: embryonic cranial skeleton morphogenesis (9); embryonic skeletal joint morphogenesis (7)
